autosomal recessive distal hereditary motor neuronopathy 5
Mus musculus, Alliance of Genome Resources disease annotations

An autosomal recessive distal hereditary motor neuronopathy characterized by young adult onset of slowly progressive distal muscle weakness and atrophy resulting in gait impairment and loss of reflexes that has material basis in homozygous or compound heterozygous mutation in DNAJB2 on 2q35.

Identifier: DOID:0111214
Synonyms: autosomal recessive distal hereditary motor neuropathy 5; autosomal recessive distal spinal muscular atrophy 5; autosomal recessive distal spinal muscular atrophy type 5; distal spinal muscular atrophy type 5; DSMA5; HMNR5
Parent terms: is a autosomal recessive distal hereditary motor neuronopathy
Evidence codes: IEA electronic annotation

Associated genes (1):
- Dnajb2 (DnaJ heat shock protein family (Hsp40) member B2): implicated via orthology, IEA based on DNAJB2 (Hsa)
